microRNA set: NIFK
Species: Homo sapiens
Database: miEAA, miRTarBase mature

microRNAs (23):
- hsa-miR-1-3p
- hsa-miR-129-5p
- hsa-miR-215-3p
- hsa-miR-30a-5p
- hsa-miR-3663-5p
- hsa-miR-3672
- hsa-miR-4423-5p
- hsa-miR-4797-5p
- hsa-miR-5007-5p
- hsa-miR-515-5p
- hsa-miR-519d-5p
- hsa-miR-519e-5p
- hsa-miR-5695
- hsa-miR-6131
- hsa-miR-6501-5p
- hsa-miR-6773-3p
- hsa-miR-6843-3p
- hsa-miR-6848-3p
- hsa-miR-6864-3p
- hsa-miR-6879-3p
- hsa-miR-744-3p
- hsa-miR-8055
- hsa-miR-96-3p
